Organism: Xenopus laevis
Source: Gene Ontology annotations
Aspect: cellular component
Evidence codes: IEA electronic annotation; ISS sequence or structural similarity

Genes annotated directly (2):
- itga5.L (integrin subunit alpha 5 L homeolog): located in, ISS; IEA
- zyx.S (zyxin S homeolog): located in, ISS; IEA

Genes annotated directly: located in, IEA (62):
nedd9.S, flii.L, cpne1.L, itgb6.L, tgfb1i1.S, ptpra.S, pxn.L, ambra1.S, arhgap26.S, prag1.L, tns2.S, flrt1.S, fam107a.S, ptk2b.S, cttn.S, tes.L, bcar1.L, ptk2.S, vasp.L, slc6a4.L, ptk2.L, atat1.S, itgav.L, map2k1.L, cpne3.S,
lims1.L, arhgap26.L, lims1.S, tes.S, flii.S, gak.S, vcl.S, ilk.S, enah.L, slc6a4.S, bcar1.S, flrt3.S, flrt1.L, cpne1.S, flrt3.L, tns4.S, ptpre.L, pxn.S, enah.S, wasf1.L, palld.L, map2k1.S, tns4.L, tns3.L, cttn.L,
tns1.L, cass4.L, palld.S, dlc1.L, tns2.L, wasf1.S, itgb3.L, nedd9.L, ptk2b.L, cpne3.L, cass4.S, dixdc1.L

Genes annotated directly: located in, ISS (5):
actb.L, actn1.L, actn1.S, actg1.S, evl.L

GO term: focal adhesion
A cell-substrate junction that anchors the cell to the extracellular matrix and that forms a point of termination of actin filaments. In insects focal adhesion has also been referred to as hemi-adherens junction (HAJ).
Identifier: GO:0005925
Synonyms: connecting hemi-adherens junction; focal contact; HAJ; hemi-adherens junction
Parent terms: is a cell-substrate junction
